ZFP41 (ZFP41 zinc finger protein)
Homo sapiens, ChEA3 tissue library, breast

Content: genes co-expressed with the factor in samples of this tissue

Co-expressed genes (300):
HSF1, ZC3H3, SCRIB, GLI4, SHARPIN, ZFTRAF1, CPSF1, PPP1R16A, SACK1H, GPAA1, MROH1, ARHGAP39, WDR24, TNRC18, BOP1, INTS1, ADCK5, RECQL4, SLC52A2, PARP10, FBXL19, ZNF646, OPLAH, RNF31, ABHD16B,
ADAMTS13, SNAPC4, PYCR3, ZNF316, RHPN1, CAPN15, ADGRL1, HDAC10, BRF1, JRK, KIFC2, MAP3K11, ZC3H4, AMDHD2, ZNF213, KMT2B, PCNX3, ZNF865, PKD1P1, TBC1D10B, PRR12, SCAF1, CUL7, CABIN1, TMEM132A,
OBSCN, TNK2, CLCN7, CTBP1, PAK4, NUMA1, TAF6L, PIGQ, SYMPK, CICP14, OGFR, FAAP100, SLC4A2, PLXNB2, TIGD5, PFKL, RP11-958N24.1, EHMT2, NEURL4, HELZ2, EVPL, RPTOR, POLRMT, ZNF205, RUSF1,
TAF1C, PKD1, SIX5, RHBDF1, LRP3, DGKZ, ATP13A1, ANAPC2, MED25, IQANK1, RAB40C, FASTK, FCSK, ZNF696, ANKRD11, SMARCA4, GRINA, SLC38A10, SLC2A4RG, PACS2, RP11-1212A22.1, UBN1, LMF2, RTEL1-TNFRSF6B, NRBP2,
RAB43, REPIN1, FBRSL1, RABEP2, PGAP6, LZTS2, SLC33A2, HGS, PKD1P6, PPP1R37, SAMD4B, RHOT2, CAPN10, TRIM56, TSNARE1, SPPL2B, RABL6, INPPL1, LMF1, DGAT1, MGRN1, CAMSAP3, C8orf82, INPP5E, B4GALNT4,
FAM234A, TUBGCP6, BICRA, NCOR2, PUF60, GRAMD1A, MIB2, GAA, SRCAP, CHTF18, SLC26A1, IRF2BP1, CIC, DAGLA, XRCC3, MAU2, ATN1, SCAP, IL17RC, RP11-514P8.6, ARFGAP1, KCTD13, GPSM1, DENND4B, FIZ1,
GSDMD, DHX34, FBXL6, CUL9, TRIM11, RAI1, NCKAP5L, GAK, PPIL2, AGRN, ABCA2, RAB11FIP3, GGA1, AP5Z1, FBXO46, FBRS, PWWP2B, MAP2K7, PLEC, PIEZO1, TRMT2A, LRCH4, TRAPPC9, VPS9D1, ZNF768,
MAPK8IP1, ZBTB7B, ZNF444, EDC4, CDC42BPG, SEPTIN9, TP53I11, CACFD1, PELP1, PEX10, TRABD, SGSM2, OBSL1, CDAN1, AARS2, RP11-274B21.3, ASB16, CEP170B, PTPN23, C1orf159, DGKQ, LRRC45, PCNT, PTOV1, RBBP8NL,
ZNF777, ZNF512B, TOP3B, LTBP3, ARHGEF10L, DIPK1B, TECPR1, TMEM259, SCAMP4, FZR1, ZNF282, ADGRB1, QRICH2, UBALD1, PRRC2B, AC138969.4, PPP1R9B, DMPK, SAMD10, EPPK1, CEP131, IQCE, HIP1R, GPS1, EML3,
TBL3, CFAP410, PLEKHH3, STRN4, VAC14, TP53I13, TSC2, ZMIZ2, HCFC1, MTSS2, TELO2, ARHGEF17, PHRF1, RNF220, SUPT5H, BTBD2, TMEM94, DDX51, GFUS, ZNF618, PPP1R12C, DRC4, RPUSD1, METTL25B, SMARCC2,
RFNG, PRRC2A, ZNF687, WIZ, SIPA1L3, TBC1D9B, WDR81, ABCD1, SPATA2L, DUS1L, MEN1, FKBP8, NOXA1, ZNF517, SCX, PPFIA3, MAP1S, TOP1MT, ZNF609, CNNM3, LRRC24, TYK2, FBXW5, TUT1, ZNF862,
DDX11, ACAP3, SLC38A9, SH2B2, SGSH, LZTR1, ZNF710, PICK1, BAHCC1, DVL3, NPDC1, PIP5K1C, ABHD17A, LIME1, MAP3K10, SLC12A7, MAFK, ATG2A, SBNO2, LAMA5, TLE2, IDH3G, SYNGAP1, SF3A2, TAF6
